# multivesicular body (GO:0005771)

Organism: Caenorhabditis elegans
Source: WormEnrichr library GO Cellular Component AutoRIF Predicted zscore
Set type: genes predicted for the term from their co-expression with genes already linked to it

Genes (200):
F21D12.3, egl-15, ptp-3, C24A8.6, twk-2, unc-44, C44H9.5, K05F1.6, rskn-2, kcc-2, unc-36, nhr-1, pdfr-1, lim-9, jph-1, ncs-2, marc-5, C34F6.10, DH11.5, T13H5.1, dgk-5, unc-43, clip-1, unc-79, kin-29,
ceh-18, nhx-4, mgl-2, ace-2, egl-2, aex-3, unc-70, hlh-30, T28D6.5, unc-2, abts-3, dop-2, kin-2, T12A7.2, inx-1, tub-2, cccp-1, toe-4, pde-3, spv-1, Y54G2A.26, miz-1, tax-6, aat-5, unc-82,
jip-1, sek-1, saeg-1, cab-1, seb-3, ipla-2, dlk-1, F10E7.9, atgp-1, ncr-1, nca-2, unc-49, egl-19, K09F5.6, egl-44, unc-104, F46G10.2, unc-16, mlk-1, egl-10, mig-39, gbb-1, unc-10, nep-11, cdka-1,
bam-2, tpa-1, ndrr-2, dnbp-1, ida-1, unc-64, unc-53, F20D6.8, nep-21, dmsr-8, klc-2, rbc-1, tps-1, rpm-1, ubc-8, unc-80, fmil-1, T19D12.6, nlg-1, camt-1, trk-1, dgk-3, zoo-1, dgk-1, unk-1,
H10E21.5, cdh-1, mpz-1, lec-3, cest-26, bug-1, gpcp-1, zfp-1, fbxl-1, F28C1.3, F26F12.3, syd-1, wdfy-3, T23F2.2, nhr-3, mef-2, lgc-39, xbx-5, klp-4, sma-9, pde-4, cfi-1, ckr-2, ist-1, frm-7,
dyn-1, sipa-1, lin-14, kin-1, unc-9, ilcr-1, bar-1, cpna-5, ccb-1, nrsn-1, slo-1, nfki-1, par-1, nhr-6, ptl-1, lfi-1, trp-2, T01E8.1, F54D1.6, cebp-1, shn-1, unc-13, plc-1, lev-10, clp-4,
glt-4, exc-7, jnk-1, pkc-1, nhr-88, daf-8, nrx-1, M02E1.1, rpy-1, unc-83, unc-18, syx-2, egl-8, vhp-1, qui-1, gid-2, mrp-1, frm-1, unc-73, crim-1, C26D10.6, unc-14, lin-59, mfsd-6, frm-3,
dop-5, daf-5, ptp-1, hda-4, dmsr-1, F32B5.7, zfh-2, Y43F8C.3, unc-1, ZC443.3, gfrl-1, tom-1, rgs-6, pitp-1, unc-103, gpa-7, hif-1, olrn-1, pef-1, ncx-4, tbc-14, nep-26, unc-41, unc-7, rbf-1
